Organism: Mus musculus
Source: Alliance of Genome Resources disease annotations
Evidence codes: IEA electronic annotation

Associated genes (1):
- Capstert (catsper channel auxiliary subunit tau): implicated via orthology, IEA based on CATSPERT (Hsa)

Disease: spermatogenic failure 68
A spermatogenic failure characterized by partial globozoospermia that has material basis in homozygous mutation in the C2CD6 gene on chromosome 2q33.1.
Identifier: DOID:0070567
Synonyms: SPGF68
Parent terms: is a autosomal recessive disease; is a spermatogenic failure
